# Dyskinesia with Orofacial Involvement, Autosomal Dominant

Organism: Homo sapiens
Source: Rat Genome Database disease ontology annotations
Evidence codes: IAGP association of genotype and phenotype

Genes annotated directly (1):
- ADCY5 (adenylate cyclase 5): IAGP from ClinVar; IAGP from OMIM; IAGP from ClinVar PMID:11310626; 4 more

Identifier: DOID:9006115
Parent terms: is a Dyskinesia with Orofacial Involvement
